Organism: Mus musculus
Source: Alliance of Genome Resources disease annotations
Evidence codes: IEA electronic annotation; TAS traceable author statement

Associated genes (1):
- Specc1l (sperm antigen with calponin homology and coiled-coil domains 1-like): implicated, TAS (Specc1l<em4Kumc>) PMID:34302166; TAS (Specc1l<em3Kumc>) PMID:34302166 | implicated via orthology, IEA based on SPECC1L (Hsa)

Disease: Teebi hypertelorism syndrome 1
A Teebi hypertelorism syndrome that has material basis in mutation in heterozygous mutation in the SPECC1L gene on chromosome 22q11.2 or heterozygous deletion at chromosome 22q11.2.
Identifier: DOID:0080698
Synonyms: autosomal dominant Opitz syndrome (ADOS); BBB syndrome; chromosome 22q11.2 deletion syndrome, Opitz phenotype; GBBB2; G SYNDROME; Hypospadias-Dysphagia Syndrome
Parent terms: is a autosomal dominant disease; is a Teebi hypertelorism syndrome
